Clouston syndrome
Rattus norvegicus, Alliance of Genome Resources disease annotations

An ectodermal dysplasia that is characterized by abnormalities of the hair, nails, and skin, with the teeth and sweat glands being unaffected and that has material basis in heterozygous mutation in the GJB6 gene, which encodes connexin-30, on chromosome 13q12.

Identifier: DOID:14693
Synonyms: autosomal dominant hidrotic ectodermal dysplasia; Clouston's hidrotic ectodermal dysplasia; Clouston's syndrome; Clouston Hidrotic Ectodermal Dysplasia; ECTD2; ECTODERMAL DYSPLASIA 2, CLOUSTON TYPE
Parent terms: is a autosomal dominant disease; is a ectodermal dysplasia
Evidence codes: IEA electronic annotation

Associated genes (1):
- Gjb6 (gap junction protein, beta 6): implicated via orthology, IEA based on GJB6 (Hsa), Gjb6 (Mmu)
